Organism: Homo sapiens
Source: Harmonizome dataset DisGeNET Gene-Disease Associations
Set type: disease
Association: gene-disease associations curated from genetic association studies
Measurement: genetic association by data aggregation from genome-wide association and other genetic association studies

Genes (16):
KRAS, ABI1, PMS2, MLH1, SEPTIN9, MT-CO2, MUC5AC, CTNNB1, PTGS2, TRIM21, MACC1, TP53, CALR, MED12, MGMT, RASSF2

Set: Tubular Adenoma
Link: https://www.disgenet.org/browser/0/1/0/C0334292
